# sensory processing (GO:0050893)

Organism: Caenorhabditis elegans
Source: WormEnrichr library GO Biological Process AutoRIF
Set type: genes linked to the term through PubMed papers that mention both

Genes (20):
atat-2, bli-4, ccpp-1, ceh-28, daf-16, daf-4, dbl-1, dop-4, F46C5.9, glb-5, ins-1, ins-6, mec-12, ocr-2, osm-9, sax-7, sma-2, sma-6, ttll-11, unc-52
